growth variant WBPhenotype:0000030
Caenorhabditis elegans, WormEnrichr library Phenotypes WormBase 2018

Set type: genes associated with a phenotype

Genes (244):
acs-4, act-1, act-2, act-3, aps-2, arcp-1, arf-6, arl-7, atfs-1, atg-10, atg-13, atg-16.1, atg-16.2, atg-18, atg-2, atg-3, atg-4.1, atg-7, atg-9, bec-1, bed-2, btb-21, C03D6.1, C04G2.3, C29F9.2,
C47E12.2, C55A6.6, cap-2, cav-1, ceh-89, chs-2, cku-80, cpar-1, cpl-1, crn-2, crt-1, cyp-25A1, cyp-25A3, D1044.1, D1054.10, dbd-1, disl-2, dop-2, dre-1, drp-1, dve-1, eef-2, eftu-2, eif-1.A, eif-2alpha,
eif-2Balpha, eif-2beta, eif-2gamma, elo-2, elo-3, elo-5, enpp-1, epg-2, epg-3, epg-4, epg-5, epg-6, epg-7, epg-8, ercc-1, exc-6, exos-3, F10C1.8, F11C3.1, F11G11.4, F13B12.3, F21G4.5, F29B9.7, F53E2.2, F55A3.7,
F59F5.7, fzy-1, gld-2, gldi-11, gldi-5, gmeb-3, gon-14, gtf-2E1, gut-2, H04M03.3, H06I04.3, H10D18.6, his-3, his-31, his-46, his-48, his-56, his-58, his-60, his-62, his-64, his-66, his-7, hmg-1.2, hrpa-1,
hsp-4, hzl-1, icd-2, ifa-1, ifb-1, ifb-2, ifd-1, ifd-2, iff-2, ifg-1, ifp-1, iglr-2, immt-1, immt-2, ire-1, itr-1, ivd-1, K04G7.1, K07F5.14, klp-16, let-363, lgg-1, lgg-2, lgg-3, lin-65,
lrp-1, lrr-1, mag-1, max-1, mboa-7, mca-3, mcm-6, mdt-4, mei-1, mog-4, mrpl-24, mrpl-40, mrpl-55, mrps-28, mrps-5, msp-10, msp-36, msp-56, msp-76, msp-79, mtl-1, mtl-2, mtr-4, mua-6, nduf-9,
nduv-2, nep-16, nep-23, nfyc-1, nhr-182, nhx-2, nmtn-1, nuo-2, ogdh-1, pab-1, pals-22, pan-1, par-1, pat-6, pdhb-1, perm-5, phb-2, prx-13, R05D3.8, rab-6.2, rabr-2, rack-1, rad-54.B, rba-1, rbm-28,
rbm-39, rbx-1, rdy-2, rpl-10a, rpl-30, rpoa-49, rrp-1, rsl-24D1, rtfo-1, ruvb-1, sart-3, scl-13, sds-22, sfa-1, skpo-3, sluh-7, sma-5, smg-1, smg-4, smg-6, smk-1, snrp-200, spt-16, sre-20, srpa-72,
srw-137, srw-6, str-16, str-205, sur-6, swsn-1, T02D1.4, T04G9.4, T16G1.9, T20D4.19, T22F7.3, tin-10, tin-9.1, tln-1, tomm-20, unc-105, unc-112, unc-51, unc-60, utx-1, vab-10, vha-12, vha-15, vps-15, vps-34,
vps-37, W02B3.3, W08D2.9, warf-1, wdr-5.1, wwp-1, xpf-1, xpg-1, Y39A3A.2, Y52B11A.3, Y54E10BR.2, Y65B4BL.1, Y71F9AL.12, Y72A10A.1, Y82E9BR.2, zhit-1, zipt-11, ZK418.5, ZK546.19
